# poly(A) RNA polymerase activity

Organism: Arabidopsis thaliana
Source: Gene Ontology annotations
Aspect: molecular function
Evidence codes: EXP inferred from experiment; IBA biological aspect of ancestor; IEA electronic annotation

Catalysis of the reaction: ATP + RNA(n) = diphosphate + RNA(n)-3'-adenine ribonucleotide. The primer may be an RNA or DNA fragment, or oligo(A) bearing a 3'-OH terminal group.

Genes annotated directly (6):
- PAPS1 (poly(A) polymerase 1): enables, EXP PMID:15297145; IEA; IBA
- nPAP (nuclear poly(a) polymerase): enables, EXP PMID:15297145; IEA; IBA
- PAPS2 (poly(A) polymerase 2): enables, EXP PMID:15297145; IEA; IBA
- MEE44 (Nucleotidyltransferase family protein): enables, IEA; IBA
- AT5G53770 (Nucleotidyltransferase family protein): enables, IEA
- PAPS3 (poly(A) polymerase 3): enables, EXP PMID:15297145; IEA; IBA

Identifier: GO:1990817
Synonyms: polynucleotide adenylyltransferase activity; RNA adenylating enzyme; RNA adenyltransferase activity; RNA adenylyltransferase activity
Parent terms: is a adenylyltransferase activity
